# GOBP_GLYCOPROTEIN_BIOSYNTHETIC_PROCESS

Organism: Homo sapiens
Source: MSigDB 2026.2.Hs, GO biological process

glycoprotein biosynthetic process

Members (311):
GOLPH3, HS3ST3B1, LARGE1, UGGT1, ITM2C, TMEM260, TMTC1, KRTCAP2, GALNT5, POFUT3, GALNT11, GXYLT1, CHST4, STT3B, ATP7A, B4GALT5, MIR323A, ST6GALNAC3, MGAT5B, MIR144, PXYLP1, MIR20A, NDST3, POFUT2, ST3GAL1,
TMTC3, CHP1, CHST11, POGLUT3, CHSY3, FAM20B, EXT2, RAMP1, EXTL3, BMPR1B, GALNT8, UGGT2, ITM2A, ALG13, ALG10, ALG3, B3GNT6, CHST9, NDST4, GXYLT2, NPC1, GALNT16, GALNT7, FUT1, MIR455,
GMPPB, SOAT1, GORAB, ITM2B, DAD1, NECAB2, DPM1, DPM2, GATA1, ST6GALNAC2, NDST1, MAN2A2, TMTC4, FOXL1, MGAT4A, HBEGF, DSE, HS3ST2, MGAT4D, FUT9, B3GALNT1, HS3ST1, CSGALNACT2, ACOT8, POFUT4,
GALNT6, C1GALT1C1, MIR153-1, GALNT17, MAN1A2, FUT2, CCL21, FUT8, RFT1, CHST13, TET2, UST, AGO2, MIR31, ALG10B, ANGPT1, MGAT4C, NECAB1, TMTC2, SLC35G3, GCNT2, GALNT12, ALG1L2, NECAB3, ALG12,
SLC35A4, SRD5A3, RPN2, ST6GALNAC6, GAL3ST3, OGT, C20orf173, MAN1A1, ENTPD5, B3GNT4, B3GALT4, ALG6, OGA, TET1, DHDDS, SLC2A10, FKRP, ABCA2, SLC35B2, POMT1, FUT4, CSGALNACT1, DOLPP1, MIR520C, TET3,
B3GAT2, RPN1, ST3GAL2, GCNT1, MEST, GALNT13, B3GNT2, CHST3, EXTL2, ST3GAL6, PMM1, GDPD5, ALG8, NDST2, ST6GALNAC4, B3GALT6, TRAK2, GALNT1, GCNT3, GALNT3, GALNT4, PLCB1, XYLT1, GAL3ST4, MAN1C1,
B4GALT7, GALNT14, MIR101-1, BACE2, UGDH, HS6ST1, A4GNT, CHST2, TMEM59, ALG1, ACER2, GAL3ST1, GANAB, GCNT4, CHST8, MGAT2, SLC39A8, MGAT1, FKTN, B3GAT3, ENTPD6, GALNT2, RXYLT1, ST6GALNAC5, CHST10,
GALNT10, HS3ST5, B3GALNT2, COG7, MGAT4B, ST6GALNAC1, FUT7, ALG11, CCDC134, ST8SIA2, CCL19, CHST14, B3GALT9, GNPTG, POGLUT2, B3GALT1, HS3ST3A1, ADAM10, ST8SIA6, COLGALT1, ENGASE, HS6ST3, PLOD3, CHST6, ABCA7,
ST3GAL4, XXYLT1, ST3GAL5, SLC35D2, HS3ST6, DPM3, GALNTL6, MESD, MGAT3, HS6ST2, GANC, MIR147A, B4GALNT2, POMGNT1, B3GNT9, TUSC3, MIR644A, IL33, ST8SIA3, POMT2, MAN2A1, OST4, OSTC, DPAGT1, MIR17,
MPDU1, TMEM258, POGLUT1, ALG5, XYLT2, JAK3, B3GALT2, MAN1B1, MIR298, B3GAT1, B3GNT3, NUDT14, GNPTAB, ST8SIA1, GALNT9, GLCE, FUT5, B3GNT7, COG3, CHSY1, EXT1, ST8SIA5, HS2ST1, CHPF2, AQP11,
CHPF, GOLGA2, B4GALT1, STT3A, B3GNT5, PMM2, MGAT5, PGM3, CHST5, TNIP1, RECK, EOGT, IGF1, CHST12, BMPR2, POFUT1, MOGS, SERP1, HS3ST4, CRPPA, TM9SF2, CHST15, B3GLCT, MAGT1, ALG14,
LARGE2, C1GALT1C1L, B4GALT4, ST8SIA4, CANT1, POMK, ARFGEF1, ST6GAL2, FUT6, GALNT18, DSEL, MIR106A, GAL3ST2, B3GNT8, ALG2, PRKCSH, NUS1, TCF7L2, EXTL1, SLC10A7, POMGNT2, CHST1, GALNT15, B3GALT5, CTNNB1,
DERL3, CHST7, DDOST, FUT3, UBE2J1, TRAK1, ST6GAL1, B4GAT1, ALG9, ST3GAL3, SLC35A1

Exact source: GO:0009101
